GO term: response to endoplasmic reticulum stress
Species: Drosophila melanogaster
Database: Gene Ontology annotations
Description: Any process that results in a change in state or activity of a cell (in terms of movement, secretion, enzyme production, gene expression, etc.) as a result of a stress acting at the endoplasmic reticulum. ER stress usually results from the accumulation of unfolded or misfolded proteins in the ER lumen.
Identifier: GO:0034976
Synonyms: cellular response to endoplasmic reticulum stress; ER stress response; response to ER stress
Parent terms: is a cellular response to stress
Child terms with annotated genes: endoplasmic reticulum unfolded protein response (21); regulation of translation in response to endoplasmic reticulum stress (2); ERAD pathway (43); intrinsic apoptotic signaling pathway in response to endoplasmic reticulum stress (4)
Aspect: biological process
Evidence codes: HMP high-throughput mutant phenotype; IBA biological aspect of ancestor; IDA direct assay; IEA electronic annotation; IEP expression pattern; IGI genetic interaction; IMP mutant phenotype; ISS sequence or structural similarity

Genes annotated directly (32):
- Calx (Na/Ca-exchange protein): involved in, HMP PMID:23667151
- Gtpx (Glutathione peroxidase homolog with thioredoxin peroxidase activity): involved in, IMP PMID:25166757
- CG9003 (uncharacterized protein): involved in, HMP PMID:23667151
- Hsc70-3 (Heat shock protein 70 cognate 3): involved in, IMP PMID:25166757; IEA
- CG33298 (uncharacterized protein): involved in, HMP PMID:23667151
- sip3 (septin interacting protein 3): involved in, IMP PMID:25166757
- alpha-Man-Ib (alpha-Mannosidase class I b): involved in, IEA
- Marf (Mitochondrial assembly regulatory factor): involved in, IMP PMID:24469638
- eIF2beta (eukaryotic translation initiation factor 2 subunit beta): involved in, HMP PMID:23667151
- Ire1 (Inositol-requiring enzyme-1): involved in, IDA PMID:17266933; IEA
- Der-1 (Derlin-1): involved in, IMP PMID:25255315
- Cbs (Cystathionine beta-synthase): involved in, HMP PMID:23667151
- cnc (cap-n-collar): involved in, IMP PMID:25166757
- meigo (medial glomeruli): involved in, IGI with Hsc70-3 PMID:23624514; IMP PMID:23624514
- Egm (Enigma): involved in, HMP PMID:23667151
- CG11594 (uncharacterized protein): involved in, HMP PMID:23667151
- CG11842 (uncharacterized protein): involved in, HMP PMID:23667151
- Edem2 (ER degradation enhancer, mannosidase alpha-like 2): involved in, IEP PMID:25716426
- Ufm1 (Ubiquitin-fold modifier 1): involved in, ISS; IBA
- bgm (bubblegum): involved in, HMP PMID:23667151
- PEK (pancreatic eIF-2alpha kinase): involved in, IEA
- Fic (Fic domain-containing protein): involved in, IDA PMID:25395623; IDA PMID:29089387
- shep (alan shepard): involved in, HMP PMID:23667151
- Xbp1 (X box binding protein-1): involved in, IDA PMID:17170705; IDA PMID:17266933; HMP PMID:23667151; IGI with bsk PMID:25166757; 2 more
- ReepA (Receptor expression enhancing protein A): involved in, IMP PMID:25096240
- Cat (Catalase): involved in, IMP PMID:25166757
- atos (atossa): involved in, HMP PMID:23667151
- Mgtor (Megator): involved in, HMP PMID:23667151
- CG9518 (uncharacterized protein): involved in, HMP PMID:23667151
- CG15611 (uncharacterized protein): involved in, HMP PMID:23667151
- Bicra (BRD4 interacting chromatin remodeling complex associated protein): involved in, HMP PMID:23667151
- bark (bark beetle): involved in, HMP PMID:23667151

Genes annotated directly: involved in, IBA (8):
CaBP1 CG8405 ERp60 kud Pdi PPP1R15 Ufc1 Ufl1

Further genes annotated to more specific terms (52):
- alpha-Man-Ia (alpha-Mannosidase class I a)
- alpha-Man-Ic (alpha-Mannosidase class I c)
- Atf6 (Atf6)
- Calr (Calreticulin)
- casp (caspar)
- Cdk5 (Cyclin-dependent kinase 5)
- Cdk5alpha (Cdk5 activator-like protein)
- CG12010 (uncharacterized protein)
- CG1317 (uncharacterized protein)
- CG13887 (uncharacterized protein)
- CG15814 (uncharacterized protein)
- CG1924 (uncharacterized protein)
- CG2126 (uncharacterized protein)
- CG30291 (uncharacterized protein)
- CG32276 (uncharacterized protein)
- CG32847 (uncharacterized protein)
- CG34308 (uncharacterized protein)
- CG34430 (uncharacterized protein)
- CG5823 (uncharacterized protein)
- CG6766 (uncharacterized protein)
- CG7546 (uncharacterized protein)
- CG8042 (uncharacterized protein)
- CG8141 (uncharacterized protein)
- CG8476 (uncharacterized protein)
- CG8858 (uncharacterized protein)
- Cnx14D (Calnexin 14D)
- Cnx99A (Calnexin 99A)
- crc (cryptocephal)
- Der-2 (Derlin-2)
- Edem1 (ER degradation enhancer, mannosidase alpha-like 1)
- Ero1L (Endoplasmic reticulum oxidoreductin-1-like)
- Faf2 (Fas-associated factor 2)
- Gp93 (Glycoprotein 93)
- Herp (Homocysteine-induced endoplasmic reticulum protein)
- Hrd3 (HMG-coA reductase degradation 3)
- Mekk1 (Mekk1)
- ninaA (neither inactivation nor afterpotential A)
- Npl4 (Nuclear protein localization 4)
- Parp16 (Poly(ADP-ribose) polymerase 16)
- Rpt4 (Regulatory particle triple-A ATPase 4)
- Rpt4R (Regulatory particle triple-A ATPase 4-related)
- sordd1 (suppression of retinal degeneration disease 1 upon overexpression 1)
- sordd2 (suppression of retinal degeneration disease 1 upon overexpression 2)
- TER94 (Transitional endoplasmic reticulum 94)
- Tmtc4 (Transmembrane O-mannosyltransferase targeting cadherins 4)
- Trc8 (TRC8 ring finger protein)
- Ubc7 (Ubiquitin conjugating enzyme 7)
- Ube4A (Ubiquitination factor E4A)
- Ube4B (Ubiquitination factor E4B)
- Ufd1 (Ubiquitin fusion-degradation 1-like)
- wfs1 (wolfram syndrome 1)
- Yod1 (Yod1 deubiquitinase)
